microRNA set: GO0035066 positive regulation of histone acetylation
Species: Homo sapiens
Database: miEAA, miRWalk GO mature

microRNAs (52):
- hsa-miR-630
- hsa-miR-203a-3p
- hsa-miR-421
- hsa-miR-192-5p
- hsa-miR-98-5p
- hsa-miR-34a-5p
- hsa-miR-128-3p
- hsa-miR-101-3p
- hsa-miR-186-5p
- hsa-miR-93-5p
- hsa-miR-23a-3p
- hsa-miR-182-5p
- hsa-miR-181a-5p
- hsa-miR-26b-5p
- hsa-miR-21-5p
- hsa-miR-124-3p
- hsa-miR-877-3p
- hsa-miR-425-3p
- hsa-miR-32-5p
- hsa-miR-15a-5p
- hsa-miR-335-5p
- hsa-miR-212-3p
- hsa-miR-9-5p
- hsa-miR-545-3p
- hsa-miR-320b
- hsa-miR-484
- hsa-miR-204-5p
- hsa-miR-31-5p
- hsa-miR-1296-5p
- hsa-miR-16-5p
- hsa-miR-423-3p
- hsa-miR-148b-3p
- hsa-miR-24-3p
- hsa-miR-138-5p
- hsa-miR-1-3p
- hsa-miR-19a-3p
- hsa-miR-633
- hsa-miR-146a-5p
- hsa-miR-200c-3p
- hsa-miR-215-5p
- hsa-miR-99a-5p
- hsa-miR-99b-3p
- hsa-miR-148a-3p
- hsa-miR-339-5p
- hsa-miR-744-5p
- hsa-miR-483-5p
- hsa-mir-31
- hsa-let-7b-5p
- hsa-miR-193b-3p
- hsa-miR-92a-3p
- hsa-miR-378a-5p
- hsa-miR-27a-3p
